Organism: Homo sapiens
Source: ChEA3 tissue library, pancreas
Content: genes co-expressed with the factor in samples of this tissue

Co-expressed genes (300):
FRMD8, HS3ST1, SLCO4A1, ELFN2, SHISA2, FOXL1, MTCYBP16, RP11-736N17.11, EDAR, ADRA1B, BMP7, SPTBN2, TOR4A, NGEF, AHRR, GGTLC5P, LRP5, R3HDML, FOXL2, PCNX3, ADAMTS15, DUSP5P1, TRERF1, RXFP4, ARL4C,
BCAN, SLC1A5, ESPNL, PLCD3, IRS1, ITGB4, SSTR5, IGFBP1, C1orf226, TAS1R3, WNT7B, HPCAL1, APLP2, ABCD1, LBR, GGT1, PCK2, AL357140.1, CLMP, EPHX4, CACNG6, ADM2, LTBP3, AMIGO2, SHH,
VTI1BP4, BCAR3, HFE, HTR1D, PARP4P1, RPE65, ACSL5, OR2AL1P, EPHA2, DND1P1, PLBD1, TRPV2, SLC1A1, CHPF, CNTNAP3, CHST7, AK3P5, HOXA13, UNC5A, KIRREL1, SLC20A1, PC, SPATA25, FOXL2NB, EGFR,
SIGLEC16, TUBB8P1, ZNF341, SULF2, GPR39, CRLF2, RP11-565P22.6, RP13-39P12.2, ANK1, FGFRL1, TTLL12, TINAG, AC254788.1, TNFSF15, SLC6A9, LGR6, RP11-10K17.3, SHMT2, RP1-290F12.3, C1QTNF8, CDC42EP2, PDPK2P, SLC7A5, BCRP4, RP11-762B21.5,
SNORC, TLR6, RP11-1223D19.2, CPNE7, TNFRSF6B, DNAAF5, RIN1, STMN3, RP11-598D12.4, DHRS3, DKK1, RP11-417J1.3, ZNRF2P1, PFAS, PRR11, AKAP1, GNL3LP1, IGSF9B, UNC93B1, ZIC2, EN1, KIF18B, STRA6, CELSR1, PADI3,
HSD17B1P1, H3-4, TMEM185B, GGT4P, SHMT1P1, KB-1269D1.8, CA15P1, SLC7A5P1, C11orf68, PHGDH, PYCR1, SERPINE2, MEPCE, PYGB, ZBTB45P1, COL13A1, OSR2, ATAD3A, PLEC, ISL2, SLC38A1, RP11-392E22.5, MCIDAS, PSAT1, MEGF6,
DIO3, C15orf62, PAX8, TNRC18, PLA2R1, MSX2, FAM187B, GGT3P, PLAU, PHB1P5, IL9RP3, CCNO, RP11-536P16.5, NCAPD2, NHS, CRAT, BTN2A3P, ADRA1D, SLC15A1, ZNF280A, C1orf94, GREB1L, LAMA5, YDJC, SPRY4,
PRDM8, TOP2A, SLC52A2, RP11-49I11.3, PCSK6, CHAC1, TFAP2A, PLPP2, RBM17P2, EN2, ARAP1, ZIC5, SLC14A1, SIGMAR1, CALML6, RP11-241M13.2, GJD3, PCDHGA10, RP13-122B23.9, SLC16A4, AC087762.1, DNMBP, CLIP2, RP11-545J16.1, NT5E,
SPATA46, FBXL19, ULBP3, ARRB1, FERMT1, PITPNM1, GCAT, ZBTB45P2, CTD-2302E22.5, SLC35E4, LTB4R2, NLRP3P1, EVPL, ADGRE5, ZNF488, ZNF696, GRIN2D, SAPCD2, CCDC85B, LMNB2, TAF4, NCOR2, ORAI1, COL17A1, SIX4,
DDX11, RP11-958N24.1, ARF6, HLA-U, DASS-397D15.4, HCFC1, C10orf55, NR2F2, ZDHHC8BP, TOX2, SLCO1B7, RUMY3, CCNF, XXBAC-B444P24.10, PHLDA1, CTC-281F24.5, HROB, CYB5B, ERFE, RP11-474N8.9, FAM53A, TOP1MT, CTD-2228K2.1, TIMD4, AXL,
KIF7, SIX1, EME1, CYP27B1, PAICS, NEU2, CDC45, TMT1B, ANKRD13B, EREG, FAM86EP, TUBG1, MTND3P1, KIF20B, AC013410.2, CTF1, UGT1A10, IRX5, RAB34, DPY19L1, POGLUT3, FKBP10, KLF5, STPG3, DOLK,
PNPLA6, SLC35F6, SP9, CHERP, SLC16A1, CDT1, TRIOBP, ZBTB12, UHRF1, CBS, AC083899.3, TRAP1, PRRC2A, GALR2, PLOD3, EZH2, HRH1, NUP210, RP11-345P4.6, INTS1, MEAK7, NUF2, TYSND1, KIF11, IL9R

Transcription factor: LHX1 (LIM homeobox 1)
